Organism: Schizosaccharomyces pombe
Source: Gene Ontology annotations
Aspect: cellular component
Evidence codes: IBA biological aspect of ancestor

Genes annotated directly (2):
- ilv1: part of, IBA
- ilv6: part of, IBA

GO term: acetolactate synthase complex
A dimeric (a large and a small chain) or tetrameric (two large and two small chains) enzyme complex. Catalyzes the formation of acetolactate from pyruvate.
Identifier: GO:0005948
Synonyms: acetohydroxyacid synthase complex
Parent terms: is a transferase complex; part of cytoplasm
